glutathione metabolic pathway
Homo sapiens, Rat Genome Database Pathway Ontology annotations

Those metabolic reactions involved in the synthesis, utilization and/or degradation of glutathione - a tripeptide that acts as an antioxidant and provides protection against reactive oxygen species. It is also used in the conjugation of xenobiotics and drugs by the phase II biotransformation enzymes.

Identifier: PW:0000134
Parent terms: is a metabolic pathway of other amino acids; is a metabolic pathway of cofactors, vitamins, nutrients
Evidence codes: EXP inferred from experiment; IEA electronic annotation

Genes annotated directly (1):
- CASP7 (caspase 7): EXP from SMPDB

Genes annotated directly: EXP from SMPDB; IEA from KEGG (10):
ANPEP, GCLC, GCLM, GGCT, GGT6, GPX1, GSR, GSS, GSTO2, OPLAH

Genes annotated directly: IEA from KEGG (40):
- G6PD (glucose-6-phosphate dehydrogenase)
- GGT1 (gamma-glutamyltransferase 1)
- GGT5 (gamma-glutamyltransferase 5)
- GGT7 (gamma-glutamyltransferase 7)
- GPX2 (glutathione peroxidase 2)
- GPX3 (glutathione peroxidase 3)
- GPX4 (glutathione peroxidase 4)
- GPX5 (glutathione peroxidase 5)
- GPX6 (glutathione peroxidase 6)
- GPX7 (glutathione peroxidase 7)
- GSTA1 (glutathione S-transferase alpha 1)
- GSTA2 (glutathione S-transferase alpha 2)
- GSTA3 (glutathione S-transferase alpha 3)
- GSTA4 (glutathione S-transferase alpha 4)
- GSTA5 (glutathione S-transferase alpha 5)
- GSTK1 (glutathione S-transferase kappa 1)
- GSTM1 (glutathione S-transferase mu 1)
- GSTM2 (glutathione S-transferase mu 2)
- GSTM3 (glutathione S-transferase mu 3)
- GSTM4 (glutathione S-transferase mu 4)
- GSTM5 (glutathione S-transferase mu 5)
- GSTO1 (glutathione S-transferase omega 1)
- GSTP1 (glutathione S-transferase pi 1)
- GSTT1 (glutathione S-transferase theta 1)
- GSTT2 (glutathione S-transferase theta 2 (gene/pseudogene))
- GSTZ1 (glutathione S-transferase zeta 1)
- IDH1 (isocitrate dehydrogenase (NADP(+)) 1)
- IDH2 (isocitrate dehydrogenase (NADP(+)) 2)
- LAP3 (leucine aminopeptidase 3)
- MGST1 (microsomal glutathione S-transferase 1)
- MGST2 (microsomal glutathione S-transferase 2)
- MGST3 (microsomal glutathione S-transferase 3)
- ODC1 (ornithine decarboxylase 1)
- PGD (phosphogluconate dehydrogenase)
- RRM1 (ribonucleotide reductase catalytic subunit M1)
- RRM2 (ribonucleotide reductase regulatory subunit M2)
- RRM2B (ribonucleotide reductase regulatory TP53 inducible subunit M2B)
- SMS (spermine synthase)
- SRM (spermidine synthase)
- TXNDC12 (thioredoxin domain containing 12)
